Organism: Mus musculus
Source: Alliance of Genome Resources curated wild-type expression (part 8 of 10)
Aspect: anatomical structure

Genes expressed here, continued:
- Prickle1: (TS28, RT-PCR) PMID:17868671; (TS25, RNA in situ) PMID:23420014; 2 more
- Prickle2: (TS28, RT-PCR) PMID:17868671
- Prim1: (TS22, RNA in situ) PMID:14681479
- Prim2: (TS22, RNA in situ) PMID:14681479
- Primpol: (TS28, knock-in reporter) PMID:24194600
- Prkaa1: (TS28, immunohistochemistry) PMID:10098881
- Prkaa2: (TS28, immunohistochemistry) PMID:10098881; (TS28, knock-in reporter) PMID:24194600
- Prkab1: (TS28, knock-in reporter) PMID:24194600; (TS28, immunohistochemistry) PMID:10098881
- Prkab2: (TS28, immunohistochemistry) PMID:10098881; (TS28, knock-in reporter) PMID:24194600
- Prkaca: (TS28, RT-PCR); (TS22, RNA in situ) PMID:14681479
- Prkacb: (TS28, RT-PCR)
- Prkag1: (TS28, immunohistochemistry) PMID:10098881
- Prkag2: (TS22, RNA in situ) PMID:14681479
- Prkar1b: (TS28, RNA in situ) PMID:16602821; (TS22, RNA in situ) PMID:14681479; 2 more
- Prkar2a (protein kinase, cAMP dependent regulatory, type II alpha): (TS28, RT-PCR); (TS28, RNA in situ) PMID:2619996
- Prkar2b: (TS28, RNA in situ) PMID:16602821; (TS28, RNA in situ) PMID:2619996; 1 more
- Prkca: (TS28, RT-PCR); (TS22, RNA in situ) PMID:14681479
- Prkcb: (TS23, RNA in situ) PMID:16602821; (TS28, RNA in situ) PMID:16602821
- Prkcd: (TS28, RT-PCR); (TS23, RNA in situ) PMID:16602821; 1 more
- Prkcg: (TS28, RT-PCR)
- Prkch: (TS28, RT-PCR)
- Prkci: (TS28, RNA in situ) PMID:15226823
- Prkcq: (TS28, RT-PCR)
- Prkcsh: (TS28, knock-in reporter) PMID:24194600
- Prkcz (protein kinase C, zeta): (TS23, RNA in situ) PMID:16602821; (TS28, RNA in situ) PMID:16602821; 2 more
- Prkd1: (TS28, RT-PCR)
- Prkd3: (TS28, RNA in situ) PMID:15226823; (TS22, RNA in situ) PMID:14681479
- Prkn: (TS27, immunohistochemistry) PMID:15063093; (TS23, RNA in situ) PMID:16602821; 5 more
- Prkra (protein kinase, interferon inducible double stranded RNA dependent activator): (TS27, RNA in situ) PMID:16033648
- Prkx: (TS28, RNA in situ) PMID:10729225
- Prl: (TS24, western) PMID:32048872
- Prlr: (TS28, RT-PCR)
- Prmt1: (TS27, RNA in situ) PMID:16033648
- Prmt2: (TS27, RNA in situ) PMID:16033648; (TS22, RNA in situ) PMID:14681479
- Prmt3: (TS28, RNA in situ) PMID:16602821; (TS27, RNA in situ) PMID:16033648; 1 more
- Prmt6: (TS27, RNA in situ) PMID:16033648; (TS28, western) PMID:30232013
- Prmt7: (TS28, RNA in situ) PMID:15226823
- Prmt8: (TS27, RNA in situ) PMID:16033648; (TS28, immunohistochemistry) PMID:19576965
- Prnp: (TS28, RNA in situ) PMID:16602821; (TS28, immunohistochemistry) PMID:20394048; 2 more
- Prodh: (TS28, RNA in situ) PMID:16602821; (TS23, RNA in situ) PMID:16602821; 1 more
- Prom1: (TS28, knock-in reporter) PMID:19718438
- Prom2: (TS28, knock-in reporter) PMID:24194600
- Prox1: (TS22, RNA in situ) PMID:34321999; (TS22, RNA in situ) PMID:7908825; 10 more
- Prpf18: (TS27, RNA in situ) PMID:16033648
- Prpf3: (TS27, RNA in situ) PMID:16033648
- Prpf40a: (TS22, RNA in situ) PMID:14681479; (TS23, RNA in situ) PMID:16602821; 1 more
- Prpf6: (TS28, knock-in reporter) PMID:24194600; (TS27, RNA in situ) PMID:16033648
- Prpf8: (TS27, RNA in situ) PMID:16033648
- Prps1: (TS28, RNA in situ) PMID:16602821; (TS23, RNA in situ) PMID:16602821
- Prps2: (TS23, RNA in situ) PMID:16602821; (TS28, RNA in situ) PMID:16602821
- Prr12: (TS23, RNA in situ) PMID:16602821; (TS28, RNA in situ) PMID:16602821
- Prr15: (TS22, RNA in situ) PMID:12768423
- Prrt2 (proline-rich transmembrane protein 2): (TS28, RT-PCR) PMID:27052163; (TS28, RT-PCR) PMID:32891704; 6 more
- Prrx1: (TS22, RNA in situ) PMID:14681479
- Prrx2: (TS22, RNA in situ) PMID:14681479
- Prss12: (TS28, knock-in reporter); (TS28, northern) PMID:10095086
- Prss8: (TS28, RT-PCR) PMID:20152175
- Prune1: (TS22, immunohistochemistry) PMID:17033939; (TS27, RNA in situ) PMID:17033939; 3 more
- Psap: (TS28, RT-PCR); (TS28, RT-PCR) PMID:15469878; 1 more
- Psat1: (TS22, RNA in situ) PMID:14681479
- Psd3: (TS26, RNA in situ) PMID:16707115; (TS27, RNA in situ) PMID:16707115
- Psen1: (TS23, RNA in situ) PMID:16602821; (TS28, RT-PCR); 2 more
- Psen2: (TS28, RNA in situ) PMID:16602821; (TS23, RNA in situ) PMID:16602821
- Pskh1: (TS28, knock-in reporter) PMID:24194600
- Psma6: (TS23, RNA in situ) PMID:16602821; (TS28, RNA in situ) PMID:16602821
- Psmb1: (TS28, RNA in situ) PMID:16602821; (TS23, RNA in situ) PMID:16602821
- Psmc1: (TS28, RT-PCR)
- Psmc3: (TS22, RNA in situ) PMID:14681479
- Psmd11: (TS28, RNA in situ) PMID:15226823
- Psmd5: (TS28, knock-in reporter) PMID:24194600
- Psmg1: (TS23, RNA in situ) PMID:16602821; (TS28, RNA in situ) PMID:16602821
- Pspc1: (TS27, RNA in situ) PMID:16033648
- Psph: (TS22, RNA in situ) PMID:14681479
- Ptbp1 (polypyrimidine tract binding protein 1): (TS27, RNA in situ) PMID:16033648
- Ptbp2: (TS27, RNA in situ) PMID:11231079; (TS27, RNA in situ) PMID:16033648; 2 more
- Ptcd1: (TS27, RNA in situ) PMID:16033648
- Ptcd2: (TS27, RNA in situ) PMID:16033648
- Ptcd3: (TS28, knock-in reporter) PMID:24194600
- Ptch1: (TS28, RNA in situ) PMID:16602821
- Ptch2 (patched 2): (TS28, RNA in situ) PMID:16602821; (TS23, RNA in situ) PMID:16602821; 1 more
- Ptchd1: (TS26, RT-PCR) PMID:28416808; (TS28, RT-PCR) PMID:28416808
- Ptdss1: (TS22, RNA in situ) PMID:14681479
- Pten: (TS28, RNA in situ) PMID:16602821; (TS28, western) PMID:30069702; 3 more
- Ptf1a: (TS28, RNA in situ) PMID:16602821; (TS23, RNA in situ) PMID:16602821
- Ptgdr: (TS28, RT-PCR)
- Ptger1: (TS28, RT-PCR)
- Ptger3: (TS28, RT-PCR)
- Ptger4: (TS28, RNA in situ) PMID:16602821; (TS23, RNA in situ) PMID:16602821
- Ptgis: (TS22, RNA in situ) PMID:14681479
- Ptgs1: (TS22, RNA in situ) PMID:14681479
- Ptgs2os2: (TS28, knock-in reporter) PMID:26034286
- Ptk2: (TS28, RNA in situ) PMID:15226823; (TS27, western) PMID:22872087; 1 more
- Ptma: (TS28, RNA in situ) PMID:16602821; (TS23, RNA in situ) PMID:16602821
- Ptms: (TS28, knock-in reporter) PMID:24194600
- Ptn: (TS28, RT-PCR); (TS28, RNA in situ) PMID:16602821; 1 more
- Ptpn11: (TS28, RT-PCR)
- Ptpn12: (TS28, RNA in situ) PMID:15226823
- Ptpn18 (protein tyrosine phosphatase, non-receptor type 18): (TS28, RT-PCR)
- Ptpn5: (TS28, RNA in situ) PMID:16602821; (TS23, RNA in situ) PMID:16602821
- Ptprd: (TS28, western) PMID:27026654; (TS28, RNA in situ) PMID:9784606; 1 more
- Ptprf: (TS28, RNA in situ) PMID:9784606
- Ptprg: (TS23, RNA in situ) PMID:16602821; (TS28, RNA in situ) PMID:16602821
- Ptprk: (TS23, RNA in situ) PMID:16602821; (TS28, RNA in situ) PMID:16602821
- Ptprm: (TS22, RNA in situ) PMID:14681479
- Ptprs: (TS28, RNA in situ) PMID:15226823; (TS28, RNA in situ) PMID:9784606; 2 more
- Ptprt: (TS22, RNA in situ) PMID:14681479; (TS22, RNA in situ) PMID:17953485
- Ptpru: (TS22, RNA in situ) PMID:14681479; (TS28, knock-in reporter) PMID:24194600
- Ptprz1: (TS23, RNA in situ) PMID:16602821; (TS28, knock-in reporter) PMID:9655611; 1 more
- Pts (6-pyruvoyl-tetrahydropterin synthase): (TS28, knock-in reporter) PMID:24194600; (TS23, RNA in situ) PMID:16602821; 1 more
- Pttg1 (pituitary tumor-transforming gene 1): (TS28, RNA in situ) PMID:16602821; (TS26, RNA in situ) PMID:10727870; 1 more
- Pttg1ip: (TS22, RNA in situ) PMID:14681479
- Pum1: (TS27, RNA in situ) PMID:16033648; (TS28, RNA in situ) PMID:15226823
- Pura: (TS28, immunohistochemistry) PMID:18413649; (TS22, RNA in situ) PMID:14681479
- Pvalb: (TS28, immunohistochemistry) PMID:37311798; (TS28, immunohistochemistry) PMID:30814928; 6 more
- Pwp1: (TS28, RNA in situ) PMID:15226823
- Pycr1: (TS22, RNA in situ) PMID:14681479
- Pygb: (TS28, RNA in situ) PMID:16602821; (TS23, RNA in situ) PMID:16602821; 1 more
- Pyroxd1: (TS28, RNA in situ) PMID:16602821; (TS23, RNA in situ) PMID:16602821
- Qars1: (TS22, RNA in situ) PMID:14681479
- Qdpr: (TS22, RNA in situ) PMID:14681479
- Qki: (TS27, RNA in situ) PMID:16033648
- Qtrt1: (TS22, RNA in situ) PMID:14681479
- Rab11fip5: (TS28, knock-in reporter) PMID:24194600
- Rab17: (TS26, western) PMID:22291024; (TS27, western) PMID:22291024; 1 more
- Rab18 (RAB18, member RAS oncogene family): (TS23, RNA in situ) PMID:16602821; (TS28, RNA in situ) PMID:16602821
- Rab23: (TS28, RNA in situ) PMID:16602821; (TS23, RNA in situ) PMID:16602821; 1 more
- Rab24: (TS28, knock-in reporter) PMID:24194600
- Rab27b: (TS28, knock-in reporter) PMID:24194600
- Rab31: (TS28, immunohistochemistry) PMID:19725050
- Rab34: (TS28, knock-in reporter) PMID:24194600
- Rab36: (TS28, knock-in reporter) PMID:24194600
- Rab3c: (TS28, knock-in reporter) PMID:24194600
- Rab3gap1: (TS28, RNA in situ) PMID:15226823
- Rab3ip: (TS28, knock-in reporter) PMID:24194600
- Rab40c: (TS28, knock-in reporter) PMID:24194600
- Rab4a: (TS28, knock-in reporter) PMID:24194600
- Rab5b: (TS23, RNA in situ) PMID:16602821; (TS28, RNA in situ) PMID:16602821
- Rabac1 (Rab acceptor 1 (prenylated)): (TS28, knock-in reporter) PMID:24194600
- Rabgef1: (TS28, RNA in situ) PMID:15226823
- Rac1 (Rac family small GTPase 1): (TS28, western) PMID:29088697; (TS28, RNA in situ) PMID:16602821; 1 more
- Racgap1: (TS28, knock-in reporter) PMID:11287179; (TS28, RNA in situ) PMID:15226823
- Rack1: (TS28, western) PMID:16414032; (TS28, immunohistochemistry) PMID:16414032; 1 more
- Rad1: (TS28, knock-in reporter) PMID:24194600
- Rad21: (TS22, RNA in situ) PMID:14681479; (TS28, RT-PCR)
- Rad54b (RAD54 homolog B (S. cerevisiae)): (TS22, RNA in situ) PMID:14681479
- Rai1: (TS23, RNA in situ) PMID:16602821; (TS28, knock-in reporter) PMID:17517686; 1 more
- Rala: (TS22, RNA in situ) PMID:11025226; (TS24, RNA in situ) PMID:11025226
- Ralb: (TS24, RNA in situ) PMID:11025226; (TS22, RNA in situ) PMID:11025226
- Ralgapb: (TS28, RNA in situ) PMID:16602821; (TS23, RNA in situ) PMID:16602821
- Ralgds: (TS28, RNA in situ) PMID:15226823
- Raly: (TS27, RNA in situ) PMID:16033648; (TS28, western) PMID:30354839
- Ramp1: (TS28, knock-in reporter) PMID:24194600
- Ranbp1: (TS28, immunohistochemistry) PMID:14614146; (TS28, RT-PCR) PMID:14614146
- Ranbp2 (RAN binding protein 2): (TS28, western) PMID:31427429; (TS27, western) PMID:31427429
- Ranbp3: (TS27, RNA in situ) PMID:16033648
- Rap1gap2: (TS28, western) PMID:22732430
- Rap1gds1: (TS28, RNA in situ) PMID:15226823
- Rap2b: (TS28, knock-in reporter) PMID:24194600
- Rapgef1 (Rap guanine nucleotide exchange factor (GEF) 1): (TS28, knock-in reporter) PMID:24194600
- Rapsn: (TS28, RNA in situ) PMID:16602821; (TS23, RNA in situ) PMID:16602821
- Rara: (TS24, immunohistochemistry) PMID:8174226; (TS28, RT-PCR); 3 more
- Rarb: (TS22, immunohistochemistry) PMID:8174226; (TS27, immunohistochemistry) PMID:8174226; 1 more
- Rarg: (TS28, RT-PCR); (TS24, immunohistochemistry) PMID:8174226
- Rars1 (arginyl-tRNA synthetase 1): (TS22, RNA in situ) PMID:14681479
- Rars2: (TS22, RNA in situ) PMID:14681479
- Rasa1: (TS28, knock-in reporter) PMID:24194600
- Rasa3: (TS28, knock-in reporter) PMID:24194600; (TS28, RNA in situ) PMID:15226823
- Rasgrf1: (TS28, RNA in situ) PMID:16602821; (TS28, knock-in reporter) PMID:24194600; 3 more
- Rasl10b: (TS28, knock-in reporter) PMID:17984325
- Raver2: (TS27, RNA in situ) PMID:16033648
- Rbck1: (TS28, RNA in situ) PMID:16602821; (TS23, RNA in situ) PMID:16602821
- Rbfox1: (TS28, immunohistochemistry) PMID:11471052; (TS27, RNA in situ) PMID:16033648; 2 more
- Rbfox3: (TS27, RNA in situ) PMID:16033648; (TS26, immunohistochemistry) PMID:18848628; 23 more
- Rbl2: (TS28, knock-in reporter) PMID:24194600
- Rbm10: (TS27, RNA in situ) PMID:16033648
- Rbm11: (TS22, RNA in situ) PMID:14681479; (TS27, RNA in situ) PMID:16033648
- Rbm12: (TS27, RNA in situ) PMID:16033648
- Rbm12b1: (TS27, RNA in situ) PMID:16033648
- Rbm14: (TS27, RNA in situ) PMID:16033648
- Rbm15: (TS27, RNA in situ) PMID:16033648
- Rbm15b: (TS27, RNA in situ) PMID:16033648
- Rbm17: (TS27, RNA in situ) PMID:16033648
- Rbm18: (TS27, RNA in situ) PMID:16033648
- Rbm19: (TS27, RNA in situ) PMID:16033648
- Rbm22: (TS27, RNA in situ) PMID:16033648; (TS28, knock-in reporter) PMID:24194600
- Rbm25: (TS27, RNA in situ) PMID:16033648
- Rbm26: (TS27, RNA in situ) PMID:16033648
- Rbm27: (TS27, RNA in situ) PMID:16033648
- Rbm28: (TS27, RNA in situ) PMID:16033648
- Rbm3: (TS27, RNA in situ) PMID:16033648
- Rbm34: (TS28, knock-in reporter) PMID:24194600
- Rbm39: (TS27, RNA in situ) PMID:16033648; (TS28, RNA in situ) PMID:16602821; 1 more
- Rbm4: (TS22, RNA in situ) PMID:14681479; (TS27, RNA in situ) PMID:16033648
- Rbm41: (TS27, RNA in situ) PMID:16033648
- Rbm45: (TS27, RNA in situ) PMID:16033648
- Rbm4b: (TS27, RNA in situ) PMID:16033648; (TS28, knock-in reporter) PMID:24194600
- Rbm5: (TS27, RNA in situ) PMID:16033648
- Rbm6 (RNA binding motif protein 6): (TS27, RNA in situ) PMID:16033648
- Rbm8a: (TS27, RNA in situ) PMID:16033648
- Rbms1 (RNA binding motif, single stranded interacting protein 1): (TS28, knock-in reporter) PMID:24194600; (TS28, RNA in situ) PMID:16602821; 2 more
- Rbms2: (TS27, RNA in situ) PMID:16033648
- Rbmx: (TS27, RNA in situ) PMID:16033648
- Rbmxl1: (TS27, RNA in situ) PMID:16033648
- Rbmxl2: (TS27, RNA in situ) PMID:16033648
- Rbmy: (TS27, RNA in situ) PMID:16033648
- Rbp1: (TS23, RNA in situ) PMID:16602821; (TS28, RNA in situ) PMID:16602821
- Rbp4: (TS28, RNA in situ) PMID:16602821; (TS23, RNA in situ) PMID:16602821
- Rbpms: (TS27, RNA in situ) PMID:16033648
- Rbpms2 (RNA binding protein with multiple splicing 2): (TS27, RNA in situ) PMID:16033648
- Rcan1: (TS22, RNA in situ) PMID:11231093; (TS22, RNA in situ) PMID:14681479; 3 more
- Rcan2: (TS23, immunohistochemistry) PMID:21862448; (TS23, RNA in situ) PMID:16602821; 4 more
- Rcc2: (TS28, knock-in reporter) PMID:24194600
- Rcor2: (TS23, RNA in situ) PMID:21267068; (TS23, RNA in situ) PMID:16602821; 2 more
- Rdh13: (TS22, RNA in situ) PMID:14681479
- Rdm1 (RAD52 motif 1): (TS27, RNA in situ) PMID:16033648
- Rdx (radixin): (TS28, RNA in situ) PMID:23229862; (TS28, knock-in reporter) PMID:24194600
- Rec8: (TS22, RNA in situ) PMID:14681479
- Recql4: (TS22, RNA in situ) PMID:14681479; (TS28, RNA in situ) PMID:19720120
- Reln: (TS24, immunohistochemistry) PMID:7748558; (TS22, immunohistochemistry) PMID:23863479; 14 more
- Rer1: (TS28, knock-in reporter) PMID:24194600
- Resp18: (TS23, RNA in situ) PMID:16602821; (TS28, RNA in situ) PMID:16602821; 1 more
- Rest: (TS23, RNA in situ) PMID:16602821; (TS28, RNA in situ) PMID:16602821
- Ret: (TS28, RT-PCR); (TS28, RNA in situ) PMID:10860579
- Rev3l: (TS28, knock-in reporter) PMID:24194600
- Rexo1: (TS23, RNA in situ) PMID:16602821; (TS28, RNA in situ) PMID:16602821
- Rexo2: (TS28, knock-in reporter) PMID:24194600
- Rexo4: (TS28, knock-in reporter) PMID:24194600
- Rexo5: (TS27, RNA in situ) PMID:16033648
- Rfc1: (TS28, RNA in situ) PMID:15226823
- Rfng: (TS28, RNA in situ) PMID:15226823
- Rft1: (TS28, knock-in reporter) PMID:24194600
- Rfx7: (TS22, RNA in situ) PMID:14681479; (TS28, knock-in reporter) PMID:24194600
- Rfxank: (TS23, RNA in situ) PMID:16602821; (TS28, RNA in situ) PMID:16602821
- Rgl2: (TS28, RT-PCR)
- Rgma: (TS28, RNA in situ) PMID:14678836; (TS28, RNA in situ) PMID:15053976; 3 more
- Rgmb: (TS24, immunohistochemistry) PMID:23457482; (TS28, RNA in situ) PMID:14678836; 3 more
- Rgp1: (TS28, knock-in reporter) PMID:24194600
- Rgs4 (regulator of G-protein signaling 4): (TS28, knock-in reporter)
- Rgs5: (TS28, knock-in reporter)
- Rgs7: (TS28, RT-PCR) PMID:12834871
- Rgs8: (TS23, RNA in situ) PMID:16602821; (TS28, RNA in situ) PMID:16602821
- Rgs9: (TS28, RNA in situ) PMID:16602821; (TS23, RNA in situ) PMID:16602821
- Rhbdf1: (TS28, knock-in reporter) PMID:24194600
- Rhbdl3: (TS23, RNA in situ) PMID:16602821; (TS28, knock-in reporter) PMID:24194600; 1 more
- Rheb: (TS23, RNA in situ) PMID:16602821; (TS28, RNA in situ) PMID:16602821
- Rhoa: (TS23, western) PMID:29088697; (TS23, RNA in situ) PMID:21267068; 1 more
- Rhob: (TS28, western) PMID:29088697
- Rhoc: (TS28, western) PMID:29088697
- Rhod: (TS28, RT-PCR)
- Rhoj: (TS23, RNA in situ) PMID:16602821; (TS28, RNA in situ) PMID:16602821
- Rian: (TS23, RNA in situ) PMID:16602821; (TS28, RNA in situ) PMID:16602821
- Ric8a: (TS28, knock-in reporter) PMID:24194600
- Ric8b: (TS28, knock-in reporter) PMID:24194600
- Rida: (TS28, RT-PCR)
- Rilpl2: (TS28, knock-in reporter) PMID:24194600
- Rimkla (ribosomal modification protein rimK-like family member A): (TS28, RNA in situ) PMID:21454531
- Rimklb: (TS28, knock-in reporter) PMID:24194600
- Rims4: (TS23, RNA in situ) PMID:16602821; (TS28, RNA in situ) PMID:16602821
- Rin1: (TS28, knock-in reporter) PMID:24194600
- Rin3: (TS28, knock-in reporter) PMID:24194600
- Ring1: (TS26, RNA in situ) PMID:16786585
- Rint1: (TS28, knock-in reporter) PMID:24194600
- Rmst: (TS28, northern) PMID:20062813
- Rn7sk: (TS22, RNA in situ) PMID:29091296; (TS27, RNA in situ) PMID:16033648
- Rnase1: (TS28, RT-PCR)
- Rnaseh1: (TS28, RNA in situ) PMID:16602821; (TS23, RNA in situ) PMID:16602821
- Rnasel: (TS28, RNA in situ) PMID:15226823
- Rnaset2a: (TS22, RNA in situ) PMID:14681479
- Rnaset2b: (TS22, RNA in situ) PMID:14681479; (TS28, knock-in reporter) PMID:24194600
- Rnd2: (TS26, RT-PCR) PMID:22465231; (TS28, RT-PCR) PMID:22465231; 2 more
- Rnd3: (TS23, RNA in situ) PMID:16602821; (TS28, RNA in situ) PMID:16602821
- Rnf10: (TS28, knock-in reporter) PMID:24194600
- Rnf11: (TS22, RNA in situ) PMID:14681479
- Rnf112: (TS28, knock-in reporter) PMID:24194600
- Rnf113a1: (TS22, immunohistochemistry) PMID:35429390
- Rnf121: (TS28, knock-in reporter) PMID:24194600
- Rnf13: (TS28, knock-in reporter) PMID:24194600
- Rnf130: (TS28, RNA in situ) PMID:16602821; (TS23, RNA in situ) PMID:16602821
- Rnf133: (TS28, knock-in reporter) PMID:24194600
- Rnf149: (TS22, RNA in situ) PMID:14681479
- Rnf166: (TS28, RNA in situ) PMID:33130818
- Rnf167: (TS28, RNA in situ) PMID:15226823
- Rnf169 (ring finger protein 169): (TS28, RNA in situ) PMID:15226823
- Rnf2 (ring finger protein 2): (TS26, RNA in situ) PMID:16786585
- Rnf20: (TS28, RNA in situ) PMID:15226823
- Rnf25: (TS28, knock-in reporter) PMID:24194600
- Rnf31: (TS25, RNA in situ) PMID:14678832
- Rnf7: (TS27, knock-in reporter) PMID:30269386; (TS28, knock-in reporter) PMID:30269386; 1 more
- Rnft2: (TS28, knock-in reporter) PMID:24194600
- Rnmt: (TS28, knock-in reporter) PMID:24194600
- Rnpep: (TS27, RNA in situ) PMID:16033648
- Rnpepl1: (TS23, RNA in situ) PMID:16602821; (TS28, RNA in situ) PMID:16602821
- Rnps1: (TS27, RNA in situ) PMID:16033648
- Robo1: (TS24, RNA in situ) PMID:24952961
- Robo2: (TS28, RNA in situ) PMID:16602821; (TS23, RNA in situ) PMID:16602821
- Robo3 (roundabout guidance receptor 3): (TS28, RNA in situ) PMID:15226823; (TS26, immunohistochemistry) PMID:19366869
- Rogdi: (TS23, RNA in situ) PMID:16602821; (TS28, RNA in situ) PMID:16602821; 1 more
- Rora: (TS28, RT-PCR); (TS23, RNA in situ) PMID:16602821; 2 more
- Rorb: (TS28, RNA in situ) PMID:16602821; (TS23, RNA in situ) PMID:16602821
- Rpe: (TS22, RNA in situ) PMID:14681479
- Rpl5: (TS27, RNA in situ) PMID:16033648
- Rpl7l1: (TS28, knock-in reporter) PMID:24194600
- Rplp2: (TS28, RNA in situ) PMID:15226823
- Rpn1: (TS22, RNA in situ) PMID:14681479
- Rpn2: (TS22, RNA in situ) PMID:14681479
- Rpp14: (TS22, RNA in situ) PMID:14681479
- Rpp25: (TS22, RNA in situ) PMID:14681479
- Rps25: (TS28, RNA in situ) PMID:16602821; (TS23, RNA in situ) PMID:16602821
- Rps27: (TS23, RNA in situ) PMID:16602821; (TS28, RNA in situ) PMID:16602821
- Rps29: (TS28, RT-PCR)
- Rps4x: (TS28, RT-PCR)
- Rps6 (ribosomal protein S6): (TS28, immunohistochemistry) PMID:32457579; (TS26, immunohistochemistry) PMID:32457579
- Rps6ka1: (TS28, RNA in situ) PMID:37068088; (TS28, RNA in situ) PMID:16602821; 1 more
- Rps6ka2: (TS22, RNA in situ) PMID:14681479; (TS28, RNA in situ) PMID:37068088
- Rps6ka3: (TS28, RNA in situ) PMID:16602821; (TS28, RNA in situ) PMID:37068088; 1 more
- Rps6kl1: (TS28, knock-in reporter) PMID:24194600
- Rpsa: (TS28, RNA in situ) PMID:15226823; (TS28, RT-PCR)
- Rptor: (TS23, RNA in situ) PMID:16602821; (TS28, RNA in situ) PMID:16602821
- Rpusd2: (TS28, knock-in reporter) PMID:24194600
- Rras: (TS28, RT-PCR)
- Rrm1: (TS22, RNA in situ) PMID:14681479
- Rrm2: (TS22, RNA in situ) PMID:14681479
- Rrm2b: (TS22, RNA in situ) PMID:14681479
- Rrp8: (TS23, RNA in situ) PMID:16602821; (TS28, knock-in reporter) PMID:24194600; 1 more
- Rspo3: (TS23, RNA in situ) PMID:21267068; (TS26, RNA in situ) PMID:37651925
- Rsrp1: (TS23, RNA in situ) PMID:16602821; (TS28, RNA in situ) PMID:16602821
- Rtf1: (TS28, RNA in situ) PMID:15226823
- Rtkn: (TS28, RT-PCR)
- Rtl4: (TS28, RT-PCR) PMID:26402067
- Rtn1: (TS28, knock-in reporter) PMID:24194600
- Rtn2: (TS28, RNA in situ) PMID:16602821; (TS23, RNA in situ) PMID:16602821; 1 more
- Rtn4 (reticulon 4): (TS28, RT-PCR) PMID:22860215; (TS26, RT-PCR) PMID:22860215
- Rtn4ip1: (TS28, knock-in reporter) PMID:24194600
- Rtn4r (reticulon 4 receptor): (TS28, RT-PCR) PMID:14614146
- Rtraf: (TS28, knock-in reporter) PMID:24194600
- Rubcn: (TS23, RNA in situ) PMID:16602821; (TS28, RNA in situ) PMID:16602821
- Rufy2: (TS27, RNA in situ) PMID:16033648
- Rufy3: (TS28, RNA in situ) PMID:16602821; (TS23, RNA in situ) PMID:16602821
- Rundc1: (TS23, RNA in situ) PMID:16602821; (TS28, RNA in situ) PMID:16602821
- Rundc3a: (TS28, knock-in reporter) PMID:24194600
- Runx1t1: (TS28, RNA in situ) PMID:16602821; (TS23, RNA in situ) PMID:16602821; 1 more
- Runx2: (TS28, RT-PCR) PMID:19121369
- Rxfp3 (relaxin family peptide receptor 3): (TS26, RNA in situ) PMID:15351514; (TS24, RNA in situ) PMID:15351514
- Rxrg: (TS22, RNA in situ) PMID:14681479
- Ryk: (TS22, RNA in situ) PMID:14681479; (TS28, RT-PCR)
- Ryr2: (TS28, knock-in reporter) PMID:24194600; (TS28, RNA in situ) PMID:10788707; 1 more
- Ryr3: (TS23, RNA in situ) PMID:10788707
- S100a10 (S100 calcium binding protein A10 (calpactin)): (TS28, RNA in situ) PMID:16602821; (TS22, RNA in situ) PMID:14681479; 1 more
- S100b: (TS28, immunohistochemistry) PMID:24120991
- S1pr1: (TS23, RNA in situ) PMID:16602821; (TS28, RNA in situ) PMID:16602821
- S1pr2: (TS23, RNA in situ) PMID:16602821; (TS28, RNA in situ) PMID:16602821
- S1pr3 (sphingosine-1-phosphate receptor 3): (TS28, RNA in situ) PMID:16602821; (TS23, RNA in situ) PMID:16602821
- S1pr4: (TS28, RNA in situ) PMID:16602821; (TS23, RNA in situ) PMID:16602821
- S1pr5: (TS28, RNA in situ) PMID:16602821; (TS23, RNA in situ) PMID:16602821
- Safb: (TS27, RNA in situ) PMID:16033648
- Sall2: (TS28, RNA in situ) PMID:15226823; (TS28, RNA in situ) PMID:16602821; 1 more
- Sall4: (TS28, RNA in situ) PMID:16602821; (TS23, RNA in situ) PMID:16602821
- Samd14: (TS28, RNA in situ) PMID:15226823
- Samd3: (TS22, RNA in situ) PMID:17953485; (TS22, RNA in situ) PMID:14681479
- Sar1a: (TS28, RNA in situ) PMID:15226823
- Sarnp: (TS28, RNA in situ) PMID:15226823
- Sars1: (TS28, knock-in reporter) PMID:24194600
- Sars2: (TS22, RNA in situ) PMID:14681479
- Sart1: (TS28, knock-in reporter) PMID:24194600
- Sart3 (squamous cell carcinoma antigen recognized by T cells 3): (TS27, RNA in situ) PMID:16033648
- Sat1: (TS22, RNA in situ) PMID:14681479
- Satb1: (TS28, knock-in reporter) PMID:24194600; (TS22, RNA in situ) PMID:14681479
- Sbk1: (TS28, knock-in reporter) PMID:24194600; (TS22, RNA in situ) PMID:14681479
- Sbno1: (TS28, knock-in reporter) PMID:24194600; (TS28, RNA in situ) PMID:17045962
- Scaf4: (TS22, RNA in situ) PMID:14681479
- Scaf8: (TS27, RNA in situ) PMID:16033648
- Scamp5: (TS28, knock-in reporter) PMID:24194600
- Scarb1: (TS28, knock-in reporter) PMID:24194600
- Scd2: (TS22, RNA in situ) PMID:14681479
- Scg2: (TS28, RT-PCR); (TS28, knock-in reporter) PMID:24194600; 3 more
- Scg3: (TS28, RT-PCR)
- Scgn: (TS27, RT-PCR) PMID:20529129
- Scp2: (TS28, RNA in situ) PMID:15226823
- Scpep1: (TS28, RNA in situ) PMID:16602821; (TS23, RNA in situ) PMID:16602821
- Scrn1: (TS28, RNA in situ) PMID:16602821; (TS23, RNA in situ) PMID:16602821
- Scrt1: (TS27, RNA in situ) PMID:16773660; (TS23, RNA in situ) PMID:16602821; 2 more
- Scrt2: (TS27, RNA in situ) PMID:16773660; (TS28, RNA in situ) PMID:16602821; 2 more
- Sdc4: (TS28, knock-in reporter) PMID:24194600
- Sdcbp: (TS23, RNA in situ) PMID:16602821; (TS28, RNA in situ) PMID:16602821
- Sdf4: (TS28, RT-PCR)
- Sdha (succinate dehydrogenase complex, subunit A, flavoprotein (Fp)): (TS28, knock-in reporter) PMID:24194600; (TS22, RNA in situ) PMID:14681479
- Sdhb: (TS22, RNA in situ) PMID:14681479
- Sdhc: (TS22, RNA in situ) PMID:14681479; (TS28, knock-in reporter) PMID:24194600
- Sdhd: (TS22, RNA in situ) PMID:14681479
- Sec23a: (TS23, RNA in situ) PMID:16602821; (TS28, RNA in situ) PMID:16602821
- Sec63: (TS28, knock-in reporter) PMID:24194600
- Sem1: (TS22, RNA in situ) PMID:14681479; (TS28, RT-PCR); 1 more
- Sema3a: (TS22, RNA in situ) PMID:14681479; (TS23, RNA in situ) PMID:16602821; 1 more
- Sema3b: (TS23, RNA in situ) PMID:16602821; (TS28, RNA in situ) PMID:16602821
- Sema3c: (TS28, RNA in situ) PMID:16602821; (TS23, RNA in situ) PMID:16602821; 2 more
- Sema3d: (TS25, RT-PCR) PMID:29623926
- Sema3f: (TS28, knock-in reporter) PMID:24194600
- Sema4a (sema domain, immunoglobulin domain (Ig), transmembrane domain (TM) and short cytoplasmic domain, (semaphorin) 4A): (TS23, RNA in situ) PMID:16602821; (TS28, RNA in situ) PMID:16602821
- Sema4b: (TS23, RNA in situ) PMID:16602821; (TS28, RNA in situ) PMID:16602821
- Sema4c: (TS28, RNA in situ) PMID:7656991; (TS27, RNA in situ) PMID:7656991
- Sema4d: (TS28, RNA in situ) PMID:16602821; (TS23, RNA in situ) PMID:16602821; 1 more
- Sema4f: (TS27, western) PMID:21945643; (TS23, western) PMID:21945643; 8 more
- Sema5a: (TS23, RNA in situ) PMID:16602821; (TS28, knock-in reporter); 2 more
- Sema6c: (TS22, RNA in situ) PMID:17029982; (TS24, RNA in situ) PMID:17029982; 6 more
- Sema6d: (TS28, RNA in situ) PMID:16602821; (TS23, RNA in situ) PMID:16602821
- Sema7a: (TS22, RNA in situ) PMID:14681479; (TS23, RNA in situ) PMID:16602821; 1 more
- Senp2: (TS28, RNA in situ) PMID:16602821; (TS23, RNA in situ) PMID:16602821
- Sephs2: (TS22, RNA in situ) PMID:14681479
- Septin1: (TS28, immunohistochemistry) PMID:32146512; (TS28, western) PMID:32146512
- Septin3 (septin 3): (TS23, RNA in situ) PMID:16602821; (TS28, RNA in situ) PMID:16602821
- Septin4: (TS23, RNA in situ) PMID:16602821; (TS28, RNA in situ) PMID:16602821
- Septin5: (TS28, immunohistochemistry) PMID:14614146; (TS28, RT-PCR) PMID:14614146; 1 more
- Septin6: (TS28, RNA in situ) PMID:16602821; (TS23, RNA in situ) PMID:16602821
- Septin7: (TS22, RNA in situ) PMID:14681479
- Serf1 (small EDRK-rich factor 1): (TS23, RNA in situ) PMID:16602821; (TS28, RNA in situ) PMID:16602821
- Serf2: (TS28, knock-in reporter) PMID:24194600
- Serpinb6a: (TS28, RNA in situ) PMID:9875564; (TS28, northern) PMID:9875564
- Serpine2: (TS28, immunohistochemistry) PMID:8306878
- Serpinf1 (serine (or cysteine) peptidase inhibitor, clade F, member 1): (TS23, RNA in situ) PMID:16602821; (TS28, RNA in situ) PMID:16602821
- Serpinh1: (TS28, RNA in situ) PMID:16602821; (TS23, RNA in situ) PMID:16602821
- Sertad4b: (TS28, knock-in reporter) PMID:24194600
- Sesn1: (TS28, knock-in reporter) PMID:24194600
- Sesn2: (TS23, RNA in situ) PMID:16602821; (TS28, RNA in situ) PMID:16602821
- Set: (TS28, RNA in situ) PMID:10847589
- Setbp1: (TS28, RNA in situ) PMID:16602821; (TS23, RNA in situ) PMID:16602821
- Setd1b: (TS27, RNA in situ) PMID:16033648
- Setd5: (TS22, RNA in situ) PMID:14681479
- Setd6: (TS28, knock-in reporter) PMID:24194600
- Setd7: (TS22, RNA in situ) PMID:14681479
- Setdb1: (TS28, RNA in situ) PMID:16602821; (TS23, RNA in situ) PMID:16602821
- Setmar (SET domain without mariner transposase fusion): (TS22, RNA in situ) PMID:14681479
- Sez6: (TS23, RNA in situ) PMID:16602821; (TS28, RT-PCR) PMID:36368155; 1 more
- Sez6l: (TS23, RNA in situ) PMID:16602821; (TS28, RNA in situ) PMID:16602821
- Sf1: (TS23, RNA in situ) PMID:16602821; (TS28, RNA in situ) PMID:16602821; 1 more
- Sf3a1 (splicing factor 3a, subunit 1): (TS27, RNA in situ) PMID:16033648
- Sf3a3: (TS27, RNA in situ) PMID:16033648
- Sf3b1 (splicing factor 3b, subunit 1): (TS27, RNA in situ) PMID:16033648
- Sf3b3: (TS27, RNA in situ) PMID:16033648
- Sf3b4 (splicing factor 3b, subunit 4): (TS27, RNA in situ) PMID:16033648
- Sf3b6: (TS27, RNA in situ) PMID:16033648
- Sfn (stratifin): (TS22, RNA in situ) PMID:14681479
- Sfpq: (TS27, RNA in situ) PMID:16033648
- Sfrp1: (TS28, RNA in situ) PMID:11731256; (TS28, RNA in situ) PMID:16602821; 4 more
- Sfrp2: (TS22, RNA in situ) PMID:14681479; (TS23, RNA in situ) PMID:21267068
- Sfrp4: (TS22, RNA in situ) PMID:14681479; (TS23, RNA in situ) PMID:21267068
- Sfswap: (TS28, RNA in situ) PMID:16602821; (TS23, RNA in situ) PMID:16602821
- Sfxn1: (TS28, knock-in reporter) PMID:24194600
- Sfxn5: (TS28, knock-in reporter) PMID:24194600
- Sgk3: (TS22, RNA in situ) PMID:14681479
- Sgo1: (TS22, RNA in situ) PMID:14681479
- Sgo2a: (TS22, RNA in situ) PMID:14681479
- Sgpl1: (TS22, RNA in situ) PMID:14681479
- Sgsm1: (TS28, immunohistochemistry) PMID:17509819
- Sgta: (TS28, knock-in reporter) PMID:24194600
- Sh3bgr: (TS22, RNA in situ) PMID:14681479
- Sh3gl2: (TS28, immunohistochemistry) PMID:25771685; (TS28, RNA in situ) PMID:10816441
- Sh3gl3: (TS28, RNA in situ) PMID:10816441
- Sh3tc2: (TS28, knock-in reporter) PMID:24194600
- Shank3 (SH3 and multiple ankyrin repeat domains 3): (TS28, western) PMID:25852484; (TS28, RNA in situ) PMID:25852484
- Shc2: (TS28, western) PMID:15716419
- Shc3: (TS28, western) PMID:15716419; (TS28, RT-PCR); 1 more
- Shf: (TS28, knock-in reporter) PMID:24194600
- Shh: (TS28, RNA in situ) PMID:16602821; (TS22, RNA in situ) PMID:14681479; 2 more
- Shisa6: (TS28, RNA in situ) PMID:26623514; (TS27, RNA in situ) PMID:26623514
- Shisa7 (shisa family member 7): (TS27, RNA in situ) PMID:26623514; (TS28, RNA in situ) PMID:26623514
- Shisa9: (TS28, RNA in situ) PMID:20185686; (TS26, RNA in situ) PMID:20185686
- Shroom1: (TS22, RNA in situ) PMID:14681479
- Shroom4: (TS28, RT-PCR) PMID:16249884
- Siah1b (siah E3 ubiquitin protein ligase 1B): (TS22, RNA in situ) PMID:14681479
- Sik1: (TS22, RNA in situ) PMID:14681479
- Sim1 (single-minded family bHLH transcription factor 1): (TS28, RNA in situ) PMID:16602821; (TS23, RNA in situ) PMID:16602821
- Sin3a: (TS28, RNA in situ) PMID:16602821; (TS23, RNA in situ) PMID:16602821
- Sin3b: (TS28, RNA in situ) PMID:16602821; (TS23, RNA in situ) PMID:16602821
- Sipa1l1: (TS28, knock-in reporter) PMID:24194600
- Sirpa: (TS28, knock-in reporter) PMID:24194600; (TS28, RNA in situ) PMID:16602821; 1 more
- Sirt1: (TS28, RNA in situ) PMID:16602821; (TS23, RNA in situ) PMID:16602821
- Sirt3: (TS28, knock-in reporter) PMID:24194600
- Sirt4: (TS28, knock-in reporter) PMID:24194600
- Sirt6: (TS28, RNA in situ) PMID:16602821; (TS23, RNA in situ) PMID:16602821
- Sirt7: (TS23, RNA in situ) PMID:16602821; (TS28, RNA in situ) PMID:16602821
- Six3: (TS25, RNA in situ) PMID:15973738; (TS27, RNA in situ) PMID:15973738; 4 more
- Six5: (TS22, RNA in situ) PMID:14681479
- Ska2: (TS28, knock-in reporter) PMID:24194600
- Skil: (TS28, RNA in situ) PMID:15226823; (TS28, RNA in situ) PMID:8834472; 2 more

Structure: hippocampus
Identifier: EMAPA:32845
Parent terms: part of telencephalon; part of hippocampal formation
Child terms with annotated genes: hippocampus marginal layer (8); hippocampus ventricular layer (30); hippocampus region (623); fimbria hippocampus (45); hippocampus layer (362); hippocampus alveus (4)
